microRNA set: UNC50
Species: Homo sapiens
Database: miEAA, miRTarBase mature

microRNAs (1):
- hsa-miR-100-5p
